Organism: Homo sapiens
Source: miEAA, miRTarBase mature

microRNAs (39):
hsa-miR-1234-3p hsa-miR-1285-3p hsa-miR-148b-3p hsa-miR-155-5p hsa-miR-1827 hsa-miR-196a-3p hsa-miR-214-5p hsa-miR-219b-3p hsa-miR-302f hsa-miR-3065-5p hsa-miR-30a-5p hsa-miR-31-5p hsa-miR-3122 hsa-miR-3187-5p hsa-miR-330-3p hsa-miR-383-3p hsa-miR-3913-5p hsa-miR-450a-1-3p hsa-miR-4722-5p hsa-miR-4768-3p hsa-miR-4793-3p hsa-miR-5189-5p hsa-miR-612 hsa-miR-6513-5p hsa-miR-6514-3p
hsa-miR-658 hsa-miR-661 hsa-miR-6808-5p hsa-miR-6811-3p hsa-miR-6850-3p hsa-miR-6860 hsa-miR-6893-5p hsa-miR-7107-5p hsa-miR-7703 hsa-miR-7846-3p hsa-miR-7977 hsa-miR-887-5p hsa-miR-939-3p hsa-miR-940

microRNA set: MLH1
